Organism: Homo sapiens
Source: DisGeNET, all sources
Class: Disease or Syndrome

Score 0.3 or more (7):
MKRN3, GNAS, KISS1R, GNRH1, IGF1, LHB, PTGS2

Score below 0.1, mostly text-mined (6):
- CYP21A2 (cytochrome P450 family 21 subfamily A member 2)
- ESRRG (estrogen related receptor gamma)
- BRD2 (bromodomain containing 2)
- ZBTB7A (zinc finger and BTB domain containing 7A)
- PAPPA2 (pappalysin 2)
- CREBRF (CREB3 regulatory factor)

Disease: Cryptogenic sexual precocity
UMLS: C0271527
